Organism: Mus musculus
Source: MSigDB 2026.2.Mm, Mammalian Phenotype Ontology

Members (40):
Adamtsl2, Alkbh1, Ankrd11, Arid5b, Baz1b, Bmp4, Bmp5, Brd4, Chst11, Col2a1, Crebbp, Dlx5, Dnmt3b, Fgf9, Fgfr1, Fgfr3, Gt(ROSA)26Sor, Hbs1l, Hspg2, Lztr1, Mir140, Nkd1, Phex, Prdm16, Prickle1,
Prkra, Psip1, Rai1, Ror2, Ryk, Schip1, Sh3pxd2b, Slc10a7, Spry2, Tgds, Tgif1, Tiparp, Tmco1, Tmem94, Wwp2

Gene set: MP_SHORT_NASAL_BONE
reduced length of either of two rectangular bone plates forming the bridge of the nose
Exact source: MP:0004471
